Organism: Homo sapiens
Source: miEAA, NPInter mature

microRNAs (12):
- hsa-miR-410-3p
- hsa-miR-211-3p
- hsa-miR-339-5p
- hsa-miR-1251-5p
- hsa-miR-129-5p
- hsa-miR-425-5p
- hsa-miR-5195-3p
- hsa-miR-136-3p
- hsa-miR-204-3p
- hsa-miR-129-2-3p
- hsa-miR-29b-2-5p
- hsa-miR-187-3p

microRNA set: RP11-575F12.2
